protein-L-histidine N-pros-methyltransferase activity
Gallus gallus, Gene Ontology annotations

Catalysis of the reaction: L-histidyl-[protein] + S-adenosyl-L-methionine = N(pros)-methyl-L-histidyl-[protein] + S-adenosyl-L-homocysteine.

Identifier: GO:0106370
Parent terms: is a N-methyltransferase activity; is a protein methyltransferase activity; is a S-adenosylmethionine-dependent methyltransferase activity
Aspect: molecular function
Evidence codes: IBA biological aspect of ancestor; IEA electronic annotation; ISS sequence or structural similarity

Genes annotated directly (2):
- CARNMT1 (carnosine N-methyltransferase 1): enables, ISS; IEA
- METTL9 (methyltransferase like 9): enables, IEA; IBA; ISS
